microRNA set: SLC38A2
Species: Homo sapiens
Database: miEAA, NPInter precursor

microRNAs (4):
hsa-mir-148a hsa-mir-6838 hsa-mir-107 hsa-mir-148b
